# ribonucleoprotein complex

Organism: Caenorhabditis elegans
Source: Gene Ontology annotations
Aspect: cellular component
Further genes annotated only to more specific terms: 416
Evidence codes: IBA biological aspect of ancestor; IDA direct assay; IEA electronic annotation; IPI physical interaction; ISS sequence or structural similarity

A macromolecular complex that contains both RNA and protein molecules.

Genes annotated directly (12):
- cey-3 (CSD domain-containing protein): part of, IDA PMID:16221731
- rha-1 (ATP-dependent RNA helicase A;RNA helicase): part of, ISS; IBA
- cgh-1 (ATP-dependent RNA helicase cgh-1): part of, IDA PMID:16247027
- car-1 (Protein LSM14 homolog car-1): part of, IDA PMID:16247027
- cey-2 (CSD domain-containing protein): part of, IDA PMID:16247027
- rde-4 (DRBM domain-containing protein): part of, IDA PMID:12110183
- cey-4 (CSD domain-containing protein): part of, IDA PMID:16221731
- exc-7 (RRM domain-containing protein): part of, IEA; IBA
- sup-12 (RRM domain-containing protein): part of, IPI with asd-2, unc-60 PMID:23071450
- asd-2 (K Homology domain-containing protein;RNA-binding protein asd-2): part of, IPI with sup-12, unc-60 PMID:23071450
- F53E2.2 (Actin-depolymerizing factor 1): part of, IPI with sup-12, asd-2 PMID:23071450
- mrpl-41 (Large ribosomal subunit protein mL41): part of, ISS

Genes annotated directly: part of, IBA (19):
- ddx-17 (RNA helicase)
- eef-2 (Elongation factor 2)
- etr-1 (RRM domain-containing protein)
- F18H3.4 (Lebercilin domain-containing protein)
- F32D8.4 (PIH1 N-terminal domain-containing protein)
- hrpf-1 (RRM domain-containing protein)
- hrpf-2 (RRM domain-containing protein)
- hrpr-1 (RRM domain-containing protein)
- K10C3.5 (Elongation factor-like 1;Tr-type G domain-containing protein)
- pab-1 (Polyadenylate-binding protein)
- pab-2 (Polyadenylate-binding protein)
- rbm-12 (RRM domain-containing protein)
- rnp-9 (RRM domain-containing protein)
- rop-1 (RNA-binding protein RO60)
- sup-26 (RRM domain-containing protein)
- sup-46 (RRM domain-containing protein)
- sym-2 (RNA-binding protein sym-2;RRM domain-containing protein)
- T07F10.3 (RRM domain-containing protein)
- unc-75 (RRM domain-containing protein)

Genes annotated directly: part of, IEA (7):
prp-6, ssb-1, Y48A6B.3, popl-5, rpl-7A, snu-13, rpl-36

Identifier: GO:1990904
Synonyms: protein-RNA complex; RNA-protein complex; RNP
Parent terms: is a protein-containing complex
Child terms with annotated genes: spliceosomal complex (119); telomerase holoenzyme complex (1); sno(s)RNA-containing ribonucleoprotein complex (17); small nuclear ribonucleoprotein complex (51); ribonuclease P complex (7); preribosome (77); RNAi effector complex (37); ribosomal subunit (143); signal recognition particle (12); pre-snoRNP complex (1); translation initiation complex (2); cytosolic translation preinitiation complex (15); histone pre-mRNA 3'end processing complex (1)
